Organism: Mus musculus
Source: miEAA, GO Annotations indirect mature

microRNAs (14):
- mmu-miR-149-5p
- mmu-miR-15a-5p
- mmu-miR-19b-3p
- mmu-miR-1a-3p
- mmu-miR-24-3p
- mmu-miR-26a-5p
- mmu-miR-301b-3p
- mmu-miR-344d-3p
- mmu-miR-344e-3p
- mmu-miR-3470a
- mmu-miR-34b-5p
- mmu-miR-410-3p
- mmu-miR-425-5p
- mmu-miR-873a-5p

microRNA set: calcium channel inhibitor activity (GO:0019855)
